putrescine binding (GO:0019810)
Homo sapiens, miEAA, GO Annotations indirect mature

microRNAs (128):
hsa-let-7a-5p, hsa-let-7b-5p, hsa-let-7c-5p, hsa-let-7d-5p, hsa-let-7e-5p, hsa-let-7f-5p, hsa-let-7g-5p, hsa-let-7i-5p, hsa-miR-101-3p, hsa-miR-122-3p, hsa-miR-1243, hsa-miR-1262, hsa-miR-1277-5p, hsa-miR-132-3p, hsa-miR-150-5p, hsa-miR-16-1-3p, hsa-miR-17-5p, hsa-miR-186-3p, hsa-miR-186-5p, hsa-miR-190a-3p, hsa-miR-1910-5p, hsa-miR-212-3p, hsa-miR-223-5p, hsa-miR-25-3p, hsa-miR-29b-2-5p,
hsa-miR-3128, hsa-miR-3143, hsa-miR-3190-5p, hsa-miR-32-5p, hsa-miR-324-3p, hsa-miR-363-3p, hsa-miR-367-3p, hsa-miR-3689d, hsa-miR-3927-3p, hsa-miR-3929, hsa-miR-4270, hsa-miR-4282, hsa-miR-4325, hsa-miR-4441, hsa-miR-4451, hsa-miR-4458, hsa-miR-4478, hsa-miR-4494, hsa-miR-4495, hsa-miR-4500, hsa-miR-4537, hsa-miR-455-3p, hsa-miR-4649-3p, hsa-miR-4684-5p, hsa-miR-4701-3p,
hsa-miR-4720-5p, hsa-miR-4733-3p, hsa-miR-4738-3p, hsa-miR-4764-5p, hsa-miR-4773, hsa-miR-4777-5p, hsa-miR-4796-3p, hsa-miR-4799-3p, hsa-miR-499b-5p, hsa-miR-5008-5p, hsa-miR-5011-5p, hsa-miR-508-5p, hsa-miR-5186, hsa-miR-518d-5p, hsa-miR-518e-5p, hsa-miR-518f-5p, hsa-miR-519a-5p, hsa-miR-519b-5p, hsa-miR-519c-5p, hsa-miR-520c-5p, hsa-miR-520g-5p, hsa-miR-522-5p, hsa-miR-523-5p, hsa-miR-526a-5p, hsa-miR-542-3p,
hsa-miR-543, hsa-miR-548ao-5p, hsa-miR-548ax, hsa-miR-551b-5p, hsa-miR-5585-5p, hsa-miR-5588-5p, hsa-miR-5680, hsa-miR-574-5p, hsa-miR-576-3p, hsa-miR-582-3p, hsa-miR-582-5p, hsa-miR-593-3p, hsa-miR-6089, hsa-miR-633, hsa-miR-6499-3p, hsa-miR-6508-5p, hsa-miR-6512-3p, hsa-miR-6516-5p, hsa-miR-655-5p, hsa-miR-661, hsa-miR-665, hsa-miR-6720-5p, hsa-miR-6731-5p, hsa-miR-6736-5p, hsa-miR-6742-3p,
hsa-miR-6753-5p, hsa-miR-6754-5p, hsa-miR-6760-5p, hsa-miR-6776-5p, hsa-miR-6807-5p, hsa-miR-6818-3p, hsa-miR-6831-5p, hsa-miR-6840-3p, hsa-miR-6849-3p, hsa-miR-6851-5p, hsa-miR-6867-5p, hsa-miR-6868-5p, hsa-miR-6873-5p, hsa-miR-6895-3p, hsa-miR-7113-5p, hsa-miR-7160-5p, hsa-miR-762, hsa-miR-766-3p, hsa-miR-7703, hsa-miR-7847-3p, hsa-miR-8055, hsa-miR-8067, hsa-miR-8085, hsa-miR-885-3p, hsa-miR-92a-3p,
hsa-miR-92b-3p, hsa-miR-9500, hsa-miR-98-5p
